Organism: Drosophila melanogaster
Source: FlyBase phenotype annotations (phenotypic class, or the anatomical structure affected)

Genes whose perturbation gives this phenotype (19):
- mir-14 (mir-14 stem loop): mir-14<Δ1> PMID:24931604
- fu (fused): fu<mH63> PMID:9874371
- Psc (Posterior sex combs): Psc<e22> PMID:7635282; Psc<h30> PMID:7635282; Psc<h28> PMID:7635282; 3 more
- ap (apterous): ap<e>
- sgg (shaggy): sgg<M11> PMID:9584125
- E(z) (Enhancer of zeste): E(z)<Trm> PMID:11729158
- 3N5 (3N5): 3N5<3N5> (somatic clone) PMID:12702686
- ci (cubitus interruptus): ci<57> PMID:7600980
- ph-p (polyhomeotic proximal): ph-p<4> PMID:7958995; ph-p<2> PMID:7958995; ph-p<410> PMID:7958995
- Ubx (Ultrabithorax): Ubx<Cbx-1> PMID:24786462; Ubx<Cbx-2RM> PMID:1977655
- Stat92E (Signal-transducer and activator of transcription protein at 92E): Stat92E<HJ> PMID:8650180
- Bx (Beadex): Bx<1> PMID:11572783
- cos (costa): cos<V1> PMID:7925288
- smo (smoothened): smo<3> (somatic clone) PMID:8898207
- vvl (ventral veins lacking): vvl<Zm> PMID:7588073; vvl<dfr-E82> PMID:7588073; vvl<GA3> PMID:7588073
- ph-d (polyhomeotic distal): ph-d<2> PMID:7958995; ph-d<4> PMID:7958995
- en (engrailed): en<1> (somatic clone) PMID:6152896; en<UAS.cTa> PMID:7588069; en<Es> PMID:9023986; 2 more
- tkv (thickveins): tkv<UAS.cLa> PMID:9811574
- Dll (Distal-less): Dll<17> (somatic clone) PMID:9303541

Phenotype: wing blade posterior compartment
Parts of the wing blade and margin which develop from the posterior compartment of the wing pouch.
Identifier: FBbt:00111563
Parent terms: is a wing posterior compartment; part of wing margin; part of wing blade
